Heat shock protein 90 (HSP90)
Therapeutic Target Database, clinical trial target

Class: Heat shock protein

Drugs by highest clinical status
Phase 2: RNS-60 (modulator)
Phase 1: ADX-1612; LAM-003; RTA 901
